Organism: Schizosaccharomyces pombe
Source: PomBase single-locus phenotype annotations

Genes whose perturbation gives this phenotype (1):
- ade1: ade1-A (unknown, Not assayed or wild type, Enzyme assay data) PMID:967158

Phenotype: abolished phosphoribosylamine-glycine ligase activity
A molecular function phenotype in which phosphoribosylamine-glycine ligase activity is absent.
Identifier: FYPO:0001817
Synonyms: abolished GAR synthetase activity; phosphoribosylamine-glycine ligase activity abolished
Parent terms: is a abolished catalytic activity; is a abnormal phosphoribosylamine-glycine ligase activity
